acheiropody
Rattus norvegicus, Rat Genome Database disease ontology annotations

An osteochondrodysplasia characterized by a lack of formation of the distal extremities has material basis in mutation in the LMBR1 gene.

Identifier: DOID:0050603
Synonyms: acheiropodia; ACHP; Brazilian type acheiropody; Horn-Kolb syndrome
Parent terms: is a autosomal recessive disease; is a osteochondrodysplasia; is a Congenital Foot Deformities; is a Congenital Hand Deformities
Evidence codes: ISO sequence orthology; ISS sequence or structural similarity

Genes annotated directly (1):
- Lmbr1 (limb development membrane protein 1): ISO from CTD; ISO from OMIM; ISO from ClinVar PMID:25741868; 1 more
